# PD232145

Organism: Homo sapiens
Source: Probes & Drugs

Targets (6):
- ATM (ATM serine/threonine kinase): biochemical pActivity 5.0
- FFP: biochemical pActivity 4.3
- KDM4E (lysine demethylase 4E): biochemical pActivity 4.4
- LEF: biochemical pActivity 4.6
- MAPK1 (mitogen-activated protein kinase 1): biochemical pActivity 4.6
- TSHR (thyroid stimulating hormone receptor): biochemical pActivity 4.7
